# EGR1 MCF7 HG19

Organism: Homo sapiens
Source: ChEA3, ENCODE ChIP-seq library
Content: genes bound by the factor in one ENCODE ChIP-seq experiment

Putative targets (673):
TMPO, TIMP1, STRIP1, MICU1, OLMALINC, SPATA24, FLVCR1-DT, TCAF1, ARF3, DCLK2, SLC11A2, GAN, NDRG3, ZNF3, CIBAR2, CD59, STAT1, ZNF571, DKKL1, HNRNPA2B1, TMEM9B, ZFAND4, KIF13B, SECISBP2, MBD4,
GLYCTK, HACD2, SMC5, GTPBP10, THOP1, ARL1, CD2BP2, ARRDC2, FAM3C, DEPDC4, BOD1, FER1L4, CIPC, EXOSC1, MAPK1, THAP2, RSRC2, TTK, POC1A, NIPSNAP1, SDCBP, RPS2, RNASEH1-DT, CCDC57, CTHRC1,
METTL3, ANAPC13, LINC00265, TMEM50B, PREPL, DMWD, WDR13, TM9SF4, CWC15, CTDNEP1, MRPS33, CPPED1, CERS6, E2F6, SNRPA1, FPGT-TNNI3K, REV1, RFX2, TMED10, FLVCR1, NEDD4L, SFSWAP, CHURC1, ARL3, KCTD11,
THBS1, LMNB1, ACTR10, EPS8L1, SELENOW, SEMA4F, CEP63, TCF25, EPAS1, ZNF34, COPS7A, OSBPL8, HNRNPD, DOP1A, MED9, SLCO4C1, MRTFB, APRT, TENT5C, IPO8, MBD5, CAND1, UBE3B, SNX5, SPTSSB,
SPRYD4, TIMM17A, IREB2, DDX59, FAM168A, YIPF3, PDIA6, PPP3CB, ATP6V1C1, TDRKH, POLR1C, MGST3, TRIM15, SMPD1, BABAM2, ZC2HC1A, POFUT2, TMEM126A, DMRT2, WDR6, ZNF432, PTGER2, SYN1, PAN3-AS1, CYLD,
FPGT, DCAF8, DPH1, PPFIA1, NUP107, PNKD, SKIL, CDC73, TPT1, DYNLRB1, VASP, DRAP1, KRIT1, FAM234A, CLTC, NUP188, LMBR1, LRRC46, CEP57, KCTD10, WDHD1, THRB, HLCS, ZNF764, AVPI1,
NAF1, TMT1B, MYLK-AS1, MARK3, UNC80, CCDC107, ERH, ARPC4, ENTR1, SNHG7, HNRNPLL, RNF121, MIR3124, IL6ST, RASGEF1B, PAK4, MIR2110, PRPSAP1, CRIP2, PTGR1, B4GALT4, AMZ2P1, C2CD5, SH3GL3, MAP3K1,
DENND1B, LRRC1, DICER1, MDC1, EIF1B-AS1, SNAPIN, LONP2, CEP72, PTOV1, SURF1, BRK1, MED25, MYO9A, TRAPPC6B, PRKCSH, MELTF-AS1, LYSMD3, SLC39A9, MSTO2P, ZNF350, LRRC27, ZNF484, GNPNAT1, PDSS2, EFNA3,
CSNK1A1, LITAF, SEC62, EIF1B, EDC4, MIGA1, TENT2, RBM39, KIAA0319L, DUSP23, SH3BP5L, THNSL1, MZT2B, SNHG4, LNP1, BACH2, BZW2, ZNF740, KLK13, TYW2, INTS4, ATP5MK, CHURC1-FNTB, EEF1A1, GM2A,
ZNF281, ZFP14, MBLAC2, KNTC1, SPAG7, SSR3, ZNF81, ADGRE5, KBTBD6, KAT7, BCDIN3D, DNAJC27, PRDM15, PPP1R3F, IDS, CNOT2, PRPF40B, SFXN2, COIL, UBL3, SERPINB1, YTHDF2, DDX50, FAM131A, TTI1,
IQCC, CASP9, FRMD6-AS1, PRR14L, PHKB, SIX5, TBC1D17, ZNF652, PDCD4, PNISR, GPR157, PRPF4, ZNF747, BOK, MIR4530, AKAP11, DSTYK, PIK3R1, PTBP1, DIAPH1, CCDC124, KBTBD7, ATXN2L, SPATA2L, ANXA5,
KCNK5, TOPORS, PCM1, UPF3A, TMOD2, LEMD2, ZNF786, SMYD5, RNF139, CSNK1G1, RBM25, NCDN, UCHL3, DIDO1, HSP90AB1, ZDHHC16, ELL3, RNF145, CRADD, SLC29A2, LGMN, MMAA, ZMYND12, DCAF7, TRIB1,
SOCS4, PIMREG, TBC1D30, ING2, ELK1, KPNA1, GOT1, SPTAN1, GBE1, ATP1A1, YTHDF1, RPRD1B, C2CD3, IL4R, BNIPL, USP37, TGFB1, UBFD1, NFXL1, ANKMY2, UFD1, NKIRAS2, LRRC8A, PPDPF, DDX43,
GTF2B, KDM4D, EEA1, SNAI1, CD164, MARCHF10, ABI2, MATR3, MPHOSPH10, HAX1, IER2, BTBD2, CPOX, EGR1, DYNC2I2, LCMT1, CCT4, RHBDD2, DPY19L1, PTP4A2, DICER1-AS1, NME1, ZNHIT1, APEX1, CHAMP1,
ARAP2, DCAF11, ARRDC4, GNG5, RBM8A, TBC1D31, DHX35, U2AF1, SEH1L, ADRM1, TADA3, SYT12, AMZ2, MRPL15, ZNF354B, BROX, IER3, ZCCHC9, TMEM127, SYBU, CCNT1, PHETA1, ME1, NKTR, NEDD4,
PPCS, GBA1LP, PPP1R15B, SLC43A1, ZDHHC23, SYDE2, CYB561, RASAL1, ULBP1, PMPCA, DNAH14, CEP19, FH, MIR639, CEP131, SLC36A1, ENOPH1, ERICH1, HNRNPUL1, UACA, COX5B, TOR1A, CDC26, POGLUT1, NTAN1,
ZNF384, NOP53, PINX1, TOP2B, SLC12A2-DT, ACTRT3, TOMM70, SLC66A1, UAP1, MPDU1, ITFG1, TBL3, SLC44A3, CNOT3, FUS, DDX5, PTPN1, TSLIG3C, ZNF33B, RIF1, LAP3, TPGS1, CARS2, PLEKHJ1, CDC42BPG,
SCYL3, PABPC1L, ORAI1, PIGP, UBP1, ADAR, UBXN2B, P4HTM, DENR, WBP4, ZNF280C, LRRIQ3, PSMB5, CIAO1, BTBD1, USP31, DENND4A, DHCR7, IMPDH2, TFRC, YME1L1, ZNF524, PLA2G15, CENPQ, PRKACA,
POLA2, MCM3AP-AS1, RAD23B, TTC3, ALDH3A2, FBXW5, PHF14, CARD8, IFT88, SEPTIN7, RAB36, SIRT1, RNF32, BPNT2, MMUT, WDR7, NRCAM, ESPL1, FANCA, ING4, SQLE, SGMS2, LIPT1, EIF5A, SMG7-AS1,
NPDC1, ZDHHC17, SURF2, CNBP, ZFC3H1, CSTF3, ARPC1B, TMEM87B, RTKN, KDM5C, SLC35A1, LSS, ABCC5, PLBD2, ANKIB1, BAIAP2, JAGN1, KYAT1, KDM1B, ATP13A1, STX10, DNAJC7, RNF19A, TAF6L, UXS1,
DNALI1, KCTD13, DPAGT1, NOL11, TNFAIP1, B3GALNT2, TMBIM6, TMEM131, TUBB2A, RPS27, DBF4B, PRR14, CREB3L2, GADD45B, PRUNE2, RNF168, OSGEP, OTUD7B, EMP2, MRPL55, CYB561D1, DLG4, MCIDAS, NOTCH3, RNASEH1,
SCARNA2, CDK5RAP2, LENG1, MRPS28, SOX12, FBXO31, PLOD3, ACAD9, PGD, NME1-NME2, SLIRP, IFT20, PAQR4, COG1, PDP1, RMRP, DHX38, SYT5, ZNF816-ZNF321P, GOLT1A, HIBADH, USP22, UBR5, HSPB1, LRRC56,
AAMP, ZNF816, COXFA4L2, CAMKMT, NAPA, AKT1S1, LENG8, RAB7A, SNHG9, AGFG2, RBKS, BNIP2, TPMT, AP1S3, MCEE, IL11RA, BCKDK, WBP2, METTL16, FAN1, PCLO, GGPS1, CCND3, ICOSLG, ZNHIT2,
DNAJC27-AS1, CARD8-AS1, SF3A2, ARPC4-TTLL3, GPR107, MAPK6, GNPAT, PCK2, AIDA, NAB1, ESRP1, ATP5MC1, EARS2, TAF1C, ELOVL4, SLC30A6, TWSG1, PRKCD, AP2M1, HSPA8, FMNL2, SERF2, TECR, ZNRF1, WDR27,
PNKP, WASF3, MIR4515, STRADA, DNAJC2, ZNF33A, FAM120AOS, NUCB2, FBXL19-AS1, SLC37A4, PDCD11, KHDC4, FDX1, DNAJA1, COX5A, VPS13B, MALAT1, MRPL10, SLC39A8, ERF, SLC9A8, TNFRSF12A, MIF4GD, KLHL8, HNRNPDL,
COXFA4, PPME1, PRKN, ZCCHC12, N4BP2L1, GPR39, ALKBH1, SNX11, ZNF410, PIP4K2B, ZC3H18, DOLK, ACADVL, CLUH, ST14, CD151, CLP1, CCDC62, TRPV3, PIGX, NPLOC4, TSEN54, RLF, RPS3A, ARHGEF26-AS1,
VPS26A, CCNK, TMEM161B, AFF4, ITPKA, TSTD1, GGNBP2, TMEM181, PCBP2, BOK-AS1, DDX20, IFT122, AKR7A2, LYSMD2, SETX, PPP2R5E, RAPGEF6, PRKRA, JPX, MAP1LC3B, ZFP1, NFE2L2, PLEKHA4
